GO term: spliceosomal complex assembly
Species: Candida parapsilosis CDC317
Database: Gene Ontology annotations
Description: The aggregation, arrangement and bonding together of a spliceosomal complex, a ribonucleoprotein apparatus that catalyzes nuclear mRNA splicing via transesterification reactions.
Identifier: GO:0000245
Parent terms: is a protein-RNA complex assembly; part of mRNA splicing, via spliceosome
Aspect: biological process
Evidence codes: IEA electronic annotation

Genes annotated directly (1):
- CPAR2_212240 (uncharacterized protein): acts upstream of or within, IEA
